Organism: Homo sapiens
Source: TFLink, small- and large-scale evidence (part 3 of 3)

Targets, continued:
PBXIP1, TUBA4A, MGAT3, SPX, KIF25, PYROXD1, PRND, SLTM, KCNC2, APCDD1L, TRIM66, TMEM203, ONECUT1, PRPH, TMCO1, POLG, PTPN18, SUGCT, KCNAB1, STUB1, SNAI3, DTWD1, F7, MLF1, TNFRSF11B,
POLR3D, ADCY2, ZNHIT1, TSHZ1, TNFRSF19, RAB4A, DUT, PAPOLA, FDX1, MGAT5B, PLEKHO2, ST14, RAB30, PLEKHG6, SMARCA2, EXOC3L4, PARP15, TPD52L1, HOXB8, IGSF9, LONRF3, APLN, PRKD1, PGAM5, PVR,
AHNAK2, CAPZB, HRH2, VGLL2, SLC30A3, SLC38A11, SFMBT1, BIRC3, CYP7B1, CES4A, HES1, API5, SUN1, MAFA, PODXL2, SGMS1, CKS2, EPHA2, NDUFA1, GFRA2, CABP7, OVOL1, MCTP1, GRIA2, TUT4,
PHF10, COL5A3, MSH3, SARM1, UPB1, NPNT, IPMK, TYROBP, CYYR1, PPP1R1B, CSRNP1, TEAD1, CDH7, PSMA1, ZNF746, POLE, PABPC1L, GPR39, SPECC1L, KCNG2, PLCL2, GPR27, SLC49A3, TMEM106C, RUVBL1,
MORN5, HNRNPD, RCSD1, PLPPR4, SLFN11, ZNF771, IMPDH1, PREPL, RHPN1, ANKRD34A, SFTPA1, PYGO1, NPR1, EYA4, ITGB1BP1, ANXA3, CPSF1, ZNF592, VRTN, LRRC37B, CHKB, RBM15, RPL3L, TMEM116, MIA2,
PRKAB2, EVX2, SLCO5A1, PTPN3, FN3K, TNKS2, PPP1CA, RRAGD, PARP14, CFAP97D1, SEPTIN3, GSTP1, C5orf47, RGS22, SYNE4, CLEC2L, VANGL1, CORO7-PAM16, RBP5, CHMP4C, USP39, COX19, ZNF516, ZNF664, EDNRA,
PHGDH, MAP6D1, KHK, SCN5A, SLC12A2, KCTD5, ZNF860, ANO4, RAB40B, LPP, INSYN2B, ABHD14A-ACY1, MDFIC, IL6R, ZNF436, PDZD2, TRMT9B, SLC6A5, STAC2, ATF1, TUBA8, EVC, NACAD, INSC, PRMT6,
TXNIP, BRD1, DNA2, TANGO2, FHOD3, MGME1, ARF1, RHOF, ROBO3, EDEM3, SLC13A3, MCM6, CRMP1, DEPDC1B, TNFRSF12A, PYGL, RUNDC3A, ZNF577, NUDT16L1, PFN2, NOXA1, STX10, CLIC5, LHX4, TATDN1,
MECR, GSN, RPL28, ABHD3, GJA5, ANKRD13C-DT, BOLA1, AFMID, HS6ST1, SFTA2, SIRPA, MEIKIN, NOP56, ABCB4, MAN2B2, ATF7IP2, M1AP, RAB33A, ACAP3, PPDPF, WASF3, SEPTIN5, DSCAM, MPP3, TMEM61,
KCNC4, EHMT1, PELO, SPC25, MYB, C9, NPY, ZNF692, ASPG, ARMC7, PDLIM2, CIDEA, USP24, RBX1, CRIP1, DRC4, ST8SIA6, LUC7L, LMO1, RANBP2, TTC22, MCM5, SLC5A3, ABHD13, PSMG4,
PTCH1, GRWD1, MYCL, RFLNA, CCT3, SDK2, TDRD5, LRRC55, HSD17B1, RGS16, TMSB10, IQSEC2, SLC9A1, PRDM14, CFTR, SELENOO, NDUFS7, FGR, SLC22A15, EXOC7, DCDC2C, ENPP4, BTG4, ACTN1, ANKRD45,
LITAFD, SLC9A7, KCNQ1, POPDC1, CCBE1, GULP1, TIMM22, FOXL2NB, DHRS12, XBP1, USP45, YRDC, TTC7A, ZNF704, LCN8, ZNF608, BANK1, SRSF8, FBLN1, RASD2, CD72, TMC6, GPR143, CCN2, SHISAL2A,
PPARGC1B, SAPCD2, SOBP, SCAF11, TMEM242, PLP2, NCK2, TRPC3, MKNK2, FERD3L, DACT3, CBLN4, SIDT1, SERP2, AMD1, CCDC149, GGT7, WNT3A, DNAJB11, RAB1B, GPR150, RAD54L2, PPP1CB, TSC22D3, LRAT,
RSRC1, HS6ST3, LRRN4, RXYLT1, COL18A1, HBM, OVCA2, LIPA, TIPE3, LHFPL6, FOXK1, TBL1XR1, CMSS1, NKX6-2, SMCHD1, MOB3B, RNF175, ZSWIM4, ATP5PD, S100A10, PSMC3IP, GNAI3, NTMT1, CERCAM, DEPDC7,
CBX8, TNS3, FRZB, SNRPF, DIP2C, FZD2, SLC9A3, KLHL2, SIGMAR1, SESN3, GABRA4, TMEM63A, KRAS, NEUROG2, NUP210, TXN, FZD6, MAST1, IFFO2, CACNG4, METTL24, CXCL2, SLC18B1, FSD1L, PRKG1,
AUTS2, DISP2, COMMD1, KCNA2, BMI1, FOXF1, HMX3, KIF12, CTCFL, GPR149, CKB, CCDC27, GNG5, FAM193A, MRPL21, POU2AF3, TMEM164, SRP68, TMEM151A, SMO, NELL2, NCBP2AS2, SFRP1, TBC1D9, FLII,
RPEL1, NAPEPLD, KIFC2, SEMA6D, LPIN2, COL11A2, METTL3, SMYD5, LRP1, IGFBP4, LVRN, CD247, CCDC57, RGS7, RAB23, TSEN54, EPHA7, G0S2, MMS22L, PUS3, EML1, TOMM5, LRFN4, TIMP3, ADCYAP1R1,
PRPF6, SPAG4, INPP5A, C5orf52, LOXL3, CYFIP2, WNT2B, PLXNA2, HES2, EIF3A, ACTA1, TBX5, CD274, MCAM, F2RL1, PRDM5, EPS8L1, POLR2L, TRBJ2-7, NUCB2, PIP5K1B, PAOX, MAP2K5, UIMC1, CPSF4L,
WRAP73, ZNF709, TGFB1, INA, PCGF1, PIWIL4, ICAM4, AMPD3, CA14, LRRN2, FFAR4, CMTM1, TBXAS1, DOCK2, HAS3, ODC1, GPS2, ASTE1, KIF5A, TMEM65, DOCK3, ZNF703, RALGDS, AXL, COIL,
ESR1, SCMH1, CIAO2B, EPAS1, ZEB1, ADAMTS15, ZNF346, ZSCAN5A, GRAMD2A, IRX2, CHRNB1, SNX18, UBTF, APBB1, COX15, STK11, COMP, PAPPA, ETNPPL, COL7A1, KIF17, TTC33, GGCX, UTRN, CHST8,
GOLGA4, PTPRS, NTN5, BASP1, RAB40C, ISG15, ADI1, MCEE, PABPC4L, ABCA7, TRIM11, TTPA, JPH4, TMC5, ADGRL3, TSPAN16, TRAPPC11, FGFR2, RNFT1, HOXA11, TSHZ2, AGPAT5, WIF1, STEAP4, NIPAL2,
KDSR, DNAH2, STX18, HNF4G, LSAMP, DOCK11, WFDC1, SMCO4, RASL10B, CDK13, FAHD1, RAB11FIP3, DTWD2, PARD3, OPRL1, NTN4, SLC2A4RG, CD9, PPP1R3D, KLHL10, PACSIN1, LHCGR, USP22, PRSS12, KREMEN2,
RP9, MID2, PPIA, PRRT1B, CDO1, FOXH1, WNT6, ADCY9, BICC1, EXD3, POLD2, FGD4, YIPF2, AMN, ITPRIPL2, RMDN1, TXNRD1, PUS7L, FZD4, KCNAB2, VSNL1, LSM5, LYST, TRAM1, CDC25B,
SLC41A3, MTERF1, GPX7, SNX9, RNF216, HENMT1, CHRNB2, RAB38, NT5C1A, ZNF536, MTERF3, KRT72, CYRIB, NUP42, COL25A1, ALDH7A1, KIAA1549L, SUMF1, ANKRD10, FAM89B, ZNF521, SLC11A2, MRPS6, STT3B, PDLIM7,
THBS4, RSPO1, DGCR8, RALGPS2, WDR75, SEMA3F, GABRE, CNTN4, PLEKHA8, NBPF3, ANKRD37, RTL5, B3GALNT1, APEX2, PDGFA, C11orf98, SECTM1, PLEK2, PSMG2, MAGI2, IHH, ALS2CL, PARP3, PROS1, PLSCR4,
GGCT, FAM149A, MT1E, ST6GALNAC3, MYL7, RPS6KA2, BET1, AFF2, MAL, ACSF2, GFRA1, LOXL4, PRAME, RARRES2, FAM20A, ZNF318, OIP5, PPP1R2, VSIG8, GALT, RNF2, NAIF1, FGF14, MRPL16, EGR4,
POLG2, AKT1, FAM174C, HOXA3, METRNL, SMIM1, ITGA4, HOXB13, CCN1, ZMYND11, FAM180B, FSTL3, ACTL6B, FAF2, VGLL3, ELK3, SOWAHD, PRDM12, TRIL, DHX30, ATP1B3, KCNB1, ITPR2, TUBB6, WNT9B,
CAMSAP1, ANKRD36, PHOX2B, SOWAHC, PACC1, NR3C2, LAMA3, KCTD12, WDCP, NOS1, AMZ1, FOS, UGCG, PPP2R2D, THRB, KCTD11, DDX3X, GSX1, DYNLT2, PTPRD, OLFML2A, EFNA4, SLC35A5, ZFP69B, CHAT,
CIMAP1B, BCAN, FBN3, H2AC7, FAM53A, ADGRG6, INF2, FAR2, ZC3H12C, FAT1, RAB41, PABPC4, NAA40, HDAC3, SYTL1, IMPG1, PPP2R5C, AVPR1B, CIMIP2C, ICAM1, TBX15, TRAPPC6A, MMP23B, CCDC88C, ANXA6,
PBX3, PRELID1, SLC25A48, PALLD, PROK2, SMOC2, FBXO36, ZNF688, VAT1L, COL1A1, IFT140, GATA5, CRBN, VPREB1, TRIM56, MCF2L2, ZBTB4, USP31, TMEM238, CHRND, WSB2, CAMK2G, IKZF5, CPXM1, RNMT,
BAIAP2, LRP11, POMP, PDPN, PDGFRA, FRAT2, HAP1, TTC16, SHISA4, ATG16L1, MTFR1, OSTM1, RAB15, PCED1B, ZMAT3, FAM3C, PKNOX2, NDNF, DUSP9, HELT, CDH2, HOXC13, GATAD2A, NDUFC1, GRTP1,
MCOLN2, FOXA2, RASEF, PNMA2, CORO1A, ZBED8L, PLD5, LONP1, ZBTB18, CCSER1, MYO1F, CIMIP5, EFCAB11, CAMSAP2, KCNN1, PHPT1, MEMO1, COLGALT2, WWC1, LRFN5, SNX10, LSM11, CAVIN3, IRF5, UBE2D2,
CD59, PPM1M, FER, PGM3, SFT2D1, MKX, RLIG1, TBC1D15, MMD2, CAPN12, DGAT1, MATN3, PNPLA5, GFAP, BLOC1S3, PXDNL, YPEL1, PKN2, KCNH2, SYNDIG1L, TMEM41A, TTLL10, MAP3K21, DDX19B, NOS1AP,
GRIN2A, KLHL14, VEGFA, CD99L2, PPP1R1A, TM2D3, CEBPA, SMUG1, MACROD1, MPPED2, MTNR1A, KLHL36, SLC19A3, PPM1D, NEMP2, NOTO, SNX29, TJP2, PKP1, NDFIP1, SLC26A5, CCDC92, RAP1GDS1, IGLV9-49, SMARCC2,
UCN, ERCC8, LRRC74B, FHDC1, MBP, NTM, ST6GALNAC4, SNAI1, TTC39B, CCNB2, MOB3C, ACVR2A, FAM182B, INO80C, PPM1F, CYP24A1, ZNF540, GDPGP1, GIN1, RELN, RNF181, LINGO1, B3GALNT2, TNFAIP2, ARSA,
IL1R1, KCTD16, GADD45G, PENK, UGP2, CHRAC1, CRELD1, SYNJ1, SUPT3H, JUNB, ZIC1, SRRM4, FAM91A1, SEMA3G, SPON1, POLR2D, GALNT9, KLHL1, PALS1, SALL1, IBA57, TMC7, BHMT, TFAM, TRABD2A,
MINDY4, THOC7, GRAMD2B, CIZ1, GFI1, MAN1A1, RAB33B, SYT14, PDE7A, SEPHS1, WDR38, FOXL1, INPP4B, ADORA2B, DOCK9, MCMDC2, SHANK2, PRDM2, TRIM2, HEBP2, IL15RA, NIBAN3, IL5, TAMM41, SREBF2,
CLDN23, ADAMTSL5, GAS2L3, SH2B3, GARIN5B, CCKBR, C1QTNF8, SDF2L1, RAX, SIAH3, RAB11FIP5, CENPX, ANXA2R, LTBR, GSDME, ZBTB45, NANOS1, SGCZ, BAIAP2L1, CDKN2A, NELFA, YEATS4, ISL2, HCN1, NOL3,
PTGER4, SMAD7, CACNG7, FAM194C, H3-3A, EPHB4, TOR1A, GNA14, ENPP1, SETD7, LYNX1, LSS, HMGCR, ATOH7, CENPVL3, LGR5, ZNF253, SS18L1, URB2, NDE1, KPNA4, BEND4, MPPE1, AAAS, CCNF,
URAD, ARF6, TEX14, BORCS8, UBQLN4, GBX1, MAP7D2, LRATD1, PHAF1, PPM1G, WNT10B, VPS18, DAAM1, MYRF, NTRK3, TXNDC16, URGCP, LANCL2, LDHA, DGCR2, PYDC1, FOXQ1, GPR158, CDC40, TUBG1,
ERFE, ZNF853, SFXN3, HOXB7, MEIS2, HES5, SMIM32, IL17RA, HTR6, ANKRD17, TCF7L2, LINGO3, UBE4B, DIP2B, MLPH, NAALAD2, FREM3, TONSL, TTBK2, CNTNAP2, FUCA1, BRCA2, TMEM132C, DEUP1, RNF152,
ZNF292, TMEM185B, TMEM190, KCNE3, EMX1, KHDC1, PDSS1, STXBP6, TMC2, INAVA, ACAN, LPCAT1, C8G, NOVA2, COL6A5, PTBP3, CHP1, TDRP, RHEB, ATG12, STX5, TGFBI, CNPY1, ANXA4, ACAD11,
TMEM18, CDKL3, AKAP12, FOXI2, DIPK1B, ANO2, SRXN1, CMTM2, IKZF1, CUX2, TMEM130, ELMO1, TRPM3, HOXC8, SNAP23, OTUD3, GATA2, PERM1, FOXI3, ACSS1, VWA1, SERTM2, KLHL42, ENKD1, ZMYM5,
VPS37D, TSNARE1, PTPN9, UTS2B, MYL9, WDR11, L3MBTL4, TIMM13, MMRN2, WDR87, TMEM25, MRPL18, IL13RA1, C1orf35, TBCE, MFRP, WDR27, SNX3, FZD10, RDH10, TPMT, EGFR, FLT4, ARID5B, TTC7B,
PPFIA1, PCDH9, AGO3, CCDC117, SLC9A5, RNFT2, SPINDOC, SLC30A2, TMEM52, NUAK1, SPTB, ZSCAN26, GAB2, POU2F3, RAMP2, CELF1, PSD2, PHF20L1, NTNG2, NPW, NMD3, SIRT1, EIF2AK2, EOGT, ELF4,
C1QTNF5, G3BP2, ZFPM1, SKAP2, DCC, STX16-NPEPL1, ANKHD1-EIF4EBP3, SLITRK5, TMEM229A, MAP1B, AP1S3, MOSMO, HSDL1, SLC4A8, UBE3D, FAM13C, C8orf82, TMEM161A, GPR148, CALCB, PDK4, SAMD4A, ARHGAP40, ELOVL2, POU2F2,
NMU, ARHGDIG, HOXB3, NGFR, PPP1R16A, SPATS2, KIF1A, MEF2D, FAR1, DGKI, TNFRSF1B, PGAM2, PLCD1, IGF2BP1, ROCK2, FAIM, C11orf87, JMJD7, ARC, BEAN1, RNF144A, PCLAF, TRPM6, DPF3, SH3BP1,
GDF6, MYO16, EFNA2, MAN2C1, SYDE2, KLLN, PDE3A, CERS6, PPIF, UBE2Q2, ARHGAP26, TAS1R3, MARK3, GSTM4, BRF2, POLR3B, GCNT1, SLC35D1, CNTNAP5, H2BC5, MATK, FLT1, LZTS1, FBRSL1, CLIP2,
CDX1, TGFBR2, CFAP99, PTHLH, EPS15L1, MBTPS2, ADAT2, SACK1B, POLR1G, YES1, GCLM, PLEKHG3, CCDC93, PTPDC1, NUDT14, RIC8A, MIGA1, PREX2, PPIL4, TULP4, SLC16A3, PCSK4, HOXA1, STEAP3, LOC102723971,
FAM162B, VMA12, GPR6, BBS1, UPK1B, DNAJC4, PXDC1, MGARP, PLPP4, CABP1, EPHX4, ESRRG, H2AC25, RARRES1, CCDC85A, KIAA0319, SLCO4A1, DPP6, GAD2, ITGB2, NR2C2, ARL2-SNX15, SCUBE1, EPC2, DNAAF6,
ABHD1, GLI2, SHROOM3, SLC47A1, MC5R, SEC61B, ADAMTSL2, ITPKC, B3GAT2, ACSL1, HHEX, DLEU1, INHBA, CYB5R2, FAM89A, PAX1, UBE2D1, HSF4, SRSF10, RNF180, LRRC8B, TMEM150C, IFT20, PRKRA, R3HDM4,
PHF24, YWHAQ, FKBP4, FBXO17, CALML3, POLE2, TLNRD1, ZNF276, SLC15A3, HFM1, ZNF761, SYDE1, IVNS1ABP, ROPN1L, SLC22A16, TPBG, TBXA2R, IGLV3-32, MIEF2, HTATIP2, CERK, SPEN, TRIM44, GRIK5, MAD1L1,
VPS33B, DSTN, TUBA1C, NBPF12, TRIM3, BZW2, AMOTL2, DNPEP, CPOX, NADK, KRT85, ITSN2, SNTB1, ZIC5, GPR37, TRAF4, ACSL6, GLTPD2, RAD50, RCOR1, LBX2, CRIPTO, MCOLN3, PHYH, ZSWIM7,
SLC8A3, TEFM, FAM111A, SPHKAP, FAM237A, PPFIA3, CHIC2, HOPX, BMP6, ACSF3, FOSL1, MMS19, MCFD2, BCL9L, EGFL6, CLMP, CRHBP, ZNF445, FAM219B, SLC60A1, ZFP62, MAGI3, NETO2, KDM7A, CASR,
USPL1, RRP9, YAF2, SPIRE1, RET, EYA1, ABCC12, KIAA1549, ZCWPW1, MRPS35, CREB1, TRIM17, MYO3A, UBE2F, SLC32A1, CHRM2, CENPV, NEBL, H2BC11, FOXN3, RNF212, LRRCC1, BHLHE40, TMEM80, TOMM6,
EZH1, TMEM87A, FEV, UPP2, CRH, FAM110D, SOWAHB, TMEM121, PHC2, LEMD1, MT1G, ALX3, JSRP1, SOX6, TBC1D7, MATCAP1, DPYSL3, UMPS, FAIM2, DAO, RPL27A, STARD9, EFNA1, GTF2E2, SGPP2,
MIR1915HG, TCF24, HSBP1L1, ACP2, VPS26A, BHLHA9, MANBA, BCAR3, ENC1, DPYSL5, HSDL2, HSD11B2, ZBTB2, AGO4, IRF2BPL, SLC12A8, AMFR, ABL1, CRPPA, ZFP36L1, ZNF529, ZBTB1, PLPPR1, NEK11, CA2,
CLTA, ANTXR1, ULBP3, ADAM12, TLE2, SHOX, SLC25A1, GCH1, SERAC1, SLC8A1, NIBAN2, PYCR2, DBI, ZNF7, ATP4B, RAET1G, ADCY6, GNAI2, SYNE2, FAM135B, KCNQ4, TNFRSF25, UGGT2, DHX37, PLCG2,
DMD, TRIM32, FZD3, FOXD3, MLLT6, HERC5, CCDC138, SSTR2, KLHDC7A, MEGF6, FAM228B, RPL7, EEF1AKMT4-ECE2, LIMD2, CCDC38, DDIT4, COLEC11, RIN3, ZCCHC12, SLC1A2, NDFIP2, SAMD10, TOLLIP, ALKBH3, SRD5A1,
INSM2, KRTAP5-5, ECRG4, THAP11, SLC1A1, OPA3, ALDH1A3, ELMOD1, RFPL3, ANKS6, PLPP5, GPR85, PPP1R36, FASN, PPP2R1B, TIE1, MT1X, DHX40, EEF1AKMT2, RHOBTB1, RUNDC3B, SLC4A4, WTIP, MAPK4, SFTPD,
WNK4, CFAP100, ERICH6B, CLTCL1, VAV3, DCLK1, EIF4E1B, EPHA4, SGMS2, RIPK3, KCNIP4, CHAC1, QSOX1, PERCC1, SNAP25, INHBB, BMP3, CDK9, MYO1B, ZBED11, SLC18A2, C1orf216, LZTFL1, MAPK8, STYK1,
AKAP9, AGAP2, ZBTB35, PAX3, GAMT, TM7SF3, SYNE1, CACNG6, GIT2, FCRLB, ICAM5, HSPA4L, URGCP-MRPS24, MTARC2, PLS1, FHOD1, DGLUCY, RNF138, FBXL15, TROAP, USP44, BATF3, KLHL32, KRTCAP2, ZIC4,
RUFY2, ZNF391, CNTRL, SH3BP2, SHARPIN, SYT1, SVIP, CREBBP, C1QTNF1, RPGRIP1, PRDM16, PHETA1, MSX2, TIGD2, MT3, PPP1R3G, RHCG, SLC37A1, STIM1, RIOX1, SETD9, CHST2, RNPS1, G2E3, EPB41L2,
JUN, RCBTB1, HOXC6, ANKRD30B, CCNO, BRIX1, SERINC5, CACNG2, ENO4, PIPOX, KIAA1755, NINL, SLC12A1, HEBP1, PGAP4, TEX51, TRIB2, SEMA7A, PDXK, MTUS2, DENND2B, GREM1, MAP4K4, ALOX12B, ARRDC3,
DNAJC5, CAMSAP3, BEND5, HTT, PLA2G12A, CHRD, PHACTR2, ZC3H14, EIF3F, ZNF576, ADO, GRIN2D, MIR9-1HG, CX3CL1, NKX3-2, TNFRSF11A, P2RY6, GABRA6, ZNF316, TBL1Y, INSR, PTGR3, TXNL4A, NKIRAS1, SLC35F1,
LIPG, SLC67A1, CHKB-CPT1B, BIVM, OLFM3, SMIM13, ANKRD2, HTR7, C9orf50, NIBAN1, BCL7A, DLX6, SPRY4, LRRC26, SOCS1, PHLDA3, PUS1, TSPAN2, ECHDC1, DUSP8, GABRA5, WDR24, TBC1D16, IFNAR1, KRT80,
ABHD12B, SPEM3, MACO1, RSPO4, TCAIM, BRINP3, DRAP1, TIPE1, ADRA2A, KIF19, SLC7A6OS, S1PR5, ESYT2, TM7SF2, MANEAL, C1orf53, PRR35, GNB1, CCNT2, TRIM36, MROH5, SSNA1, TMEM177, NCAM1, ANKRD44,
PVALB, TXNRD3, ADARB1, MAPK12, ZNF852, SGSM2, PPP1R7, TMEM267, RNF130, ABITRAM, CELF4, SLC6A11, PDHX, FGF8, VPS8, RAX2, MRPL28, RBM45, HECA, STRA6, C2CD4B, ACYP2, SH2D5, PIM3, CDX4,
CERS1, ERICH3, ALG2, MSMP, CLP1, LY75, CATIP, TLE5, MAP3K3, CCDC97, SRCAP, TCF20, TRIM65, FLVCR2, C1orf174, NID2, TMEM182, SH3GLB1, OVOL2, TMEM256-PLSCR3, WNT5B, MDGA1, PTK6, DGAT2, LONRF1,
UQCRH, AMOTL1, CYP1B1, ARHGAP12, SORCS3, ANG, HERPUD1, FSTL1, STEAP1B, GK5, SNF8, ADPRH, EPHB2, ASPSCR1, SGO2, CHD9, TENM3, IGHMBP2, JAK2, CCDC102A, SLC9D1, LEPR, KLHL9, MARS1, BIN1,
PREX1, RIMS2, RALA, HMGN2, LASP1, KCNAB3, NEUROD1, CRYBG1, SLC9B2, LBHD2, HOMER1, SMAD9, KIT, RESP18, DBX2, PPP1R14C, NUP155, B4GALNT3, TAL1, BMAL2, SLC6A7, ANKRD13B, SHISA2, TACR3, EEA1,
MFAP2, CSNK2A2, ALDH1A2, MYO9B, CHST1, P2RX4, APMAP, ASCC3, ZSCAN12, IGFBP2, CDK5RAP1, MECP2, RUSC2, ARHGAP36, LGR6, NEXMIF, EEF2, RTN4RL2, IL10RA, EXTL3, CIAO3, GMPPB, GDNF, PLEKHM2, DNMBP,
CRABP1, ZNF781, ARX, PTCHD4, ATP8A2, JAKMIP2, RAD52, SH3RF1, METTL1, SLC5A5, TTYH2, FLYWCH2, OPN1LW, EN1, F2R, ARFGAP3, SLC6A4, DCAF5, PKN3, PIGG, ALKBH4, PEX11B, BAHD1, FOSL2, EIF5A2,
MKI67, RCAN1, SLC6A12, RHBDL1, ANAPC11, ANGPTL4, TCF7, LIMA1, HDAC5, CDH20, MTG2, KLHDC8A, FSTL5, STAT5A, SLC13A5, ARL6IP5, FAM24B, MRPL14, SCO2, C1orf50, GRIA4, CA12, IDUA, CAPN9, ACSL4,
TMEM70, SFTA3, CDK5RAP2, CSGALNACT1, CHD5, NPM2, H3C1, HSPA6, HCFC1, PPP1R12C, NAA38, PDIK1L, CCNYL1, KCNB2, MYD88, SPSB2, NRG1, KLHL21, ANKHD1, RHOQ, AKAP19, LRRC52, SAXO6, CACNA1S, ARL2,
GRIN1, NPFFR1, ZBTB32, CNOT6L, RBPMS2, KNOP1, KANSL1L, INTU, EPHA6, FANCL, LYPD6, ARID3C, KCTD14, PPP3CC, COMMD9, CLASP2, CCDC78, BIVM-ERCC5, BRINP1, HIGD1A, RGMA, PRR5-ARHGAP8, SH3GL3, ALG3, OBSCN-AS1,
RFX4, RTL10, EEPD1, DGKZ, IST1, CNTN2, BEND3, CRTAC1, BORA, GCM2, C17orf58, SPINK2, FGD5, CPS1, HTR4, USP12, RAB25, SELENOF, SGIP1, MMP14, GABRA1, FBXO3, PCSK2, ADAMTS14, GREB1L,
RPUSD1, CIBAR1, TUNAR, PRKCQ, ELAVL2, CHD7, PXT1, IER2, SPPL2A, PDZD8, ITGB5, CCDC33, WFDC2, IRS4, TNFRSF10D, AQP4, LURAP1L, SMURF2, ARL15, USP18, AP3S2, SMIM43, ADAM19, MOS, PDE6G,
CNPPD1, BARHL2, CRLF1, ACTC1, VSTM4, ELAVL4, NAGS, KIAA1143, PIH1D2, SFT2D3, PGD, INAFM1, JAM3, GON7, ASB16, CCDC40, SCML2, ANKAR, CYBA, SEL1L2, PEBP4, KY, PRKDC, DHX29, MRPS2,
SASS6, ZNF777, TENT5C, HEMK1, VPS16, RHBG, NEUROG1, IGLV2-23, FGF12, SLC35F2, ITIH5, SLC18A3, C11orf16, PLXNA4, MARVELD3, IRS2, NLRC5, LBX1, EDC4, SLITRK3, MFSD6, REEP2, APOLD1, LRP8, HBQ1,
PLCB3, SBF1, STAU2, ZDHHC21, FOXG1, CHAD, XKR8, DUSP10, NPDC1, ST6GAL2, ZNF343, FMNL1, ANKRD27, PAK6, UTP3, MT1F, AGRN, TJAP1, ZDHHC4, STOX1, BAG2, MGA, CACHD1, LTB4R, PSD3,
SEMA4D, CCNE2, CLDN16, MAPK9, FOXL3, CLEC14A, STC1, CRABP2, EIF4E3, TSHZ3, SLC6A20, ADM, CNN2, TMEM221, YPEL2, TMEM131L, LARP1B, ALX1, TFPI2, SLC29A3, ACOXL, MISO1, ANKRD9, RHOD, CALCA,
FAM227B, NIT2, GATAD2B, PEX3, MGAT4A, INAFM2, ERICH6, ZNF518B, MORF4L2, NKX2-4, TMSB15B, RAB20, EPHX2, CMTM5, MRPL40, USP37, FILIP1L, C10orf67, PHF2, IL18R1, ELF1, LDHC, SHC2, FOXF2, MTCL2,
PPP1R13B, VENTX, KCNG3, CHD1, HCN2, PRSS22, SPINT1, COXFA4L3, S1PR3, GRID1, DTNB, CRTAP, LURAP1, RMND1, INTS6, IRF8, GRHL1, EREG, NDRG2, AOPEP, GLTP, DDAH1, RPL26L1, PRRT4, UQCRQ,
PDE1C, TMEM88, PRICKLE2, ITGA1, TNFSF8, MAP3K1, GNG13, DRD4, RELL1, PC, WNT2, DNMT3A, DNAH10, DBX1, TTC9C, PKIA, SLC25A42, LMNB1, GGACT, IGFL4, VOPP1, CDKN2AIP, OTUD4, CORO7, ZFAT,
PPOX, EPHB3, HOXA13, ZNF212, ZCRB1, TBC1D8, TCEAL4, RIMS1, LDLRAP1, MPDU1, ARHGAP9, CA8, PSMB9, MIF4GD, VAV2, CDH1, FAM8A1, IMPA2, ZBTB7A, PDGFB, PLPP3, ZNF804B, RBM18, CYP46A1, IFNL3,
SFTPA2, TXNDC17, DENND1B, CTNNAL1, HRK, ST3GAL1, HLA-B, U2SURP, RSPO3, PROX1, KLF6, ADARB2, GATAD1, ST8SIA1, RABL6, FIBCD1, CDC42BPG, IL12A, STX11, CDC42BPB, LTBP1, APCDD1, SLITRK4, GPSM2, ANOS1,
PPFIA4, IGF2BP2, RASAL2, RAB3C, PPP1R2C, SMARCA4, MPLKIP, NRCAM, PTPRU, ATP10A, CFAP276, ZMYND15, ACAA2, NXT1, AFAP1L2, RPS15, COL9A3, ZNF75A, SLC1A4, ACOT4, APH1B, MAP3K6, KIRREL2, KCNS3, PCNX1,
TENM4, SNX25, AKAP7, ARHGEF7, ARPP21, IGLV1-40, TMEM200C, GSE1, SETD1A, PPP2R5A, FAXC, FST, AMER2, C2orf72, CRB2, PPIH, SPOCK1, NR0B1, MACROH2A1, EVA1C, FANCC, RESF1, EIF4ENIF1, IL1RAP, SOX13,
C1orf159, ANKRD63, FBXO2, RHOU, SGCB, SLC25A10, UNC5A, DECR1, USHBP1, ATP9A, SLC25A12, DKK2, GNA13, SORD, PRSS35, KCTD19, KCNH5, AK5, ACCS, TMEM169, EFHB, KCMF1, LMO4, SMYD2, EFR3B,
KIAA1614, FJX1, HUS1, AGK, MEGF9, TDRKH, TAFA2, ZSCAN32, FAM110A, MAP3K8, VDAC1, RGL1, CSNK1A1, NKX2-3, LPIN3, SPEG, SLC22A23, DLX3, TOP6BL, TMEM232, STAC, PDE8A, CPSF2, MTCL1, HNF1B,
CDK20, HIPK2, HNRNPR, EFHD1, ERC1, FAM163A, R3HCC1, IGLV1-47, OTUB2, NUBP2, RGS17, VWC2, ZNF491, CSRP1, RFPL2, GVQW3, DSE, ETV6, ZNF770, ATP6V0A2, SAP30L, STK32B, PGM5, TMEM59L, TRHDE,
DMGDH, SCP2, TMEM35B, ZNF334, RPP25, DNAH11, TDRD10, SRPRB, SPACA9, TLE3, SDR16C5, CAPZA1, PIGB, CER1, LYPD1, STEAP2, PLEKHO1, PRKD3, SNRPA1, PLPPR5, SLC25A39, SLC16A7, ZNF214, ESPN, EMILIN2,
NUDT3, PCSK6, STX1B, PROKR2, PPP1R14A, FXN, SP7, UBE2R2, RASGRF2, AXIN1, ZNFX1, ABHD17C, MEST, ST6GAL1, HSPA12B, SND1, ARHGAP31, LHX5, DCUN1D4, LDLRAD3, PDE4D, SAMD14, PKHD1L1, CPNE7, ANKMY1,
RNASEH2B, KIRREL1, RNASET2, CCDC137, CINP, AQP6, FBXO30, CACNG8, ELOVL7, SLC26A4, ANKRD20A8P, EVA1B, ATP6V1E2, ADCY4, SEL1L3, DPP4, GOLT1A, MIDN, RIT1, ZBTB10, GFY, JMY, COX6B2, HAMP, SAV1,
HAPLN1, SERTAD2, ATG16L2, MAPDA, NEUROD2, OTUD1, MTHFD1L, ZNF319, BLTP3A, JAK1, SPECC1, CYP2F1, EGFLAM, FUT7, ERICH1, GRAMD4, DUSP6, CCR1, ZNF697, OXT, RUBCN, SRPX, PITX1, ZNF398, PUSL1,
SNX31, RWDD4, ZYG11A, BEST3, ZNF496, CPNE5, TMEM176A, HYKK, POMK, HMBOX1, FBXL8, ARHGEF28, DPP7, HSPB1, CASKIN1, CD6, DYSF, KCNH3, LHB, MRPS34, SH2B1, VWA8, MRPL15, SNED1, CCDC62,
ZNF639, METTL21A, COX20, FNDC5, RNF157, SLC17A3, JPH1, PPP1CC, RASSF10, RPUSD2, CREBZF, COPG2, KIAA1958, TMBIM1, ARHGEF12, DNAAF11, IFT80, C2orf76, KCNQ5, ELN, CHMP5, KCTD10, SMAD4, ORAI3, KBTBD4,
ATOH1, GCGR, CHST9, SPTSSA, PDIA5, LMO7, UBE2J2, LRRC71, CAPN5, HR, HPGD, C17orf67, FAM124A, MCAT, CCDC184, SULF1, SRRM3, PCDH8, ZNF32, PJVK, MTURN, AIRE, SLC24A4, DCDC2, FNDC3A,
ANK3, CEP76, FBXO39, CYP2R1, IL12RB2, FOXN4, GNG3, LATS1, RCCD1, TUBB2A, ADCY7, ERBB4, PRDX5, NIPAL3, ANTXR2, ADRA2C, SYNPR, LTBP3, DMC1, TSEN15, RCN1, SLC46A3, PTPMT1, DPYSL4, CRYBG2,
EPDR1, MT2A, PANX3, HGH1, MAEL, HAUS3, NMB, GALNT13, ADSS1, RMND5B, ULK2, ATP1A3, OPA1, ADCY5, TNRC6C, NBPF26, DIPK2A, ADGRB3, QNG1, GOLGA8A, TNC, CLDN5, NKX3-1, DLGAP2, PKD2,
FNIP2, ACO1, GPRC5C, POLDIP3, ATP1B1, TRPC6, TGIF2-RAB5IF, GATM, FBXL9P, POU3F1, CDKL1, LRRC3B, LZTS3, GALNT12, LRRC8D, CSAD, FERMT1, NUDT4, KCNK15, ZNF362, TSC22D1, MGAT5, ARHGAP22, APRT, ATN1,
RIMS3, MELK, OGFR, INSYN1, RPS6KA4, ABTB3, HOXB6, NDUFB1, ZNF740, C8orf58, TMPPE, GDAP1L1, DIRAS1, FNBP1L, ZFTA, SSPN, PRKCG, EMC2, GJC1, ZPBP2, TLL1, CLOCK, SERTAD4, ZNF629, GNAS,
CCDC83, MAP2, TTL, SLC22A5, CD40, H1-2, IL36R, FKBP9, KLF4, DNAJC15, LRRC38, NRGN, SLFN12L, MSH4, CACNB3, CRIPAK, NAT16, ANO5, TRAPPC5, ADGRA2, GREM2, PAX4, BICD1, ANKRD1, C6orf58,
ATF6, CACNB4, VPS9D1, CD40LG, C8orf88

Transcription factor: JARID2 (jumonji and AT-rich interaction domain containing 2)
